dilated uterus
Mus musculus, Mouse Genome Informatics, Mammalian Phenotype annotations of single-gene genotypes

stretched or widened luminal space of the female muscular organ of gestation

Identifier: MP:0001123
Synonyms: dilated metra; dilated uteri; metra dilation; uterine dilation; uterus dilation
Parent terms: is a abnormal uterus morphology

Genes whose perturbation gives this phenotype (9):
- Gpc3 (glypican 3): Gpc3<tm1Fil>/Gpc3<tm1Fil> PMID:10402475
- Cbl (Cbl proto-oncogene): Cbl<tm1Wlan>/Cbl<tm1Wlan> PMID:12591907
- Acsl4 (acyl-CoA synthetase long-chain family member 4): Acsl4<tm1Tty>/Acsl4<+> PMID:11409893
- Cables1 (CDK5 and Abl enzyme substrate 1): Cables1<tm1Lrz>/Cables1<tm1Lrz> PMID:14729625
- Lrp2 (low density lipoprotein receptor-related protein 2): Lrp2<tm1Her>/Lrp2<tm1Her> PMID:16143106
- Prkce (protein kinase C, epsilon): Prkce<tm1Bsca>/Prkce<tm1Bsca> PMID:11696589
- Ovol1 (ovo like zinc finger 1): Ovol1<tm1Efu>/Ovol1<tm1Efu> PMID:9808631
- Adamts1 (ADAM metallopeptidase with thrombospondin type 1 motif 1): Adamts1<tm1Hku>/Adamts1<tm1Hku> PMID:10811842
- Pgr (progesterone receptor): Pgr<tm1Bwo>/Pgr<tm1Bwo> PMID:7557380
